Relations of Homo sapiens CHAD in curated interaction databases, through Pathway Commons

CHAD interacts with CNPY3 (IntAct/BioGRID) [PMID 26186194, 28514442]; CNPY4 (IntAct/BioGRID) [PMID 26186194, 28514442, 33961781]; COL2A1 (HPRD) [PMID 11445564]; DDX39A (BioGRID) [PMID 32393512]; ITGA2 (HPRD) [PMID 9281592]; ITGB1 (HPRD) [PMID 9281592].
CHAD is in a complex with ITGA2 (CORUM) [PMID 9281592]; ITGB1 (CORUM) [PMID 9281592].